GO term: histone deacetylase binding
Species: Drosophila melanogaster
Database: Gene Ontology annotations
Description: Binding to histone deacetylase.
Identifier: GO:0042826
Parent terms: is a enzyme binding
Aspect: molecular function
Evidence codes: IBA biological aspect of ancestor; IDA direct assay; IEA electronic annotation; IPI physical interaction; ISS sequence or structural similarity

Genes annotated directly (13):
- SmydA-8 (SET and MYND domain containing, arthropod-specific, member 8): enables, ISS PMID:18714374
- SmydA-4 (SET and MYND domain containing, arthropod-specific, member 4): enables, ISS PMID:18714374
- SmydA-9 (SET and MYND domain containing, arthropod-specific, member 9): enables, ISS PMID:18714374
- Smyd4-3 (SET and MYND domain containing, class 4, member 3): enables, IBA; ISS PMID:18714374
- SmydA-2 (SET and MYND domain containing, arthropod-specific, member 2): enables, ISS PMID:18714374
- SmydA-5 (SET and MYND domain containing, arthropod-specific, member 5): enables, ISS PMID:18714374
- Smyd4-4 (SET and MYND domain containing, class 4, member 4): enables, ISS PMID:18714374
- Smyd4-1 (SET and MYND domain containing, class 4, member 1): enables, IBA; ISS PMID:18714374
- MBD-like (Methyl-CpG binding domain protein-like): enables, IPI with HDAC1 PMID:10581020; IPI with HDAC1 PMID:11606202
- Smyd4-2 (SET and MYND domain containing, class 4, member 2): enables, IPI with HDAC1 PMID:18714374; IPI with HDAC3 PMID:18714374; IBA
- SmydA-1 (SET and MYND domain containing, arthropod-specific, member 1): enables, ISS PMID:18714374
- Caf1-55 (Chromatin assembly factor 1, p55 subunit): enables, IDA PMID:8887645; IEA; ISS PMID:8887645
- SmydA-6 (SET and MYND domain containing, arthropod-specific, member 6): enables, ISS PMID:18714374

Genes annotated directly: enables, IBA (6):
CG14220, MTA1-like, Mef2, CG18213, CG1620, Brms1
